Organism: Rattus norvegicus
Source: Gene Ontology annotations
Aspect: biological process
Evidence codes: IBA biological aspect of ancestor; IDA direct assay; IEA electronic annotation; ISO sequence orthology; ISS sequence or structural similarity

Genes annotated directly (9):
- Chac1 (ChaC glutathione-specific gamma-glutamylcyclotransferase 1): involved in, IEA; IBA; ISO
- Chac2: involved in, IEA; IBA
- Cndp2 (carnosine dipeptidase 2): involved in, IEA; ISO
- Cyp3a2 (cytochrome P450, family 3, subfamily a, polypeptide 2): involved in, IDA PMID:16167835
- Dpep1 (dipeptidase 1): involved in, ISS; IEA; ISO
- Ggt1 (gamma-glutamyltransferase 1): involved in, IEA; ISS; IBA; ISO
- Ggt5 (gamma-glutamyltransferase 5): involved in, IEA; ISS; IBA; ISO
- Ggt7 (gamma-glutamyltransferase 7): involved in, IEA; IBA
- Oplah (5-oxoprolinase (ATP-hydrolysing)): involved in, IBA; ISO

GO term: glutathione catabolic process
The chemical reactions and pathways resulting in the breakdown of glutathione, the tripeptide glutamylcysteinylglycine, which acts as a coenzyme for some enzymes and as an antioxidant in the protection of sulfhydryl groups in enzymes and other proteins.
Identifier: GO:0006751
Synonyms: glutathione breakdown; glutathione catabolism; glutathione degradation
Parent terms: is a glutathione metabolic process; is a modified amino acid catabolic process; is a sulfur compound catabolic process
